Cardiovascular Pregnancy Complications
Homo sapiens, Rat Genome Database disease ontology annotations

The co-occurrence of pregnancy and a cardiovascular disease. The disease may precede or follow FERTILIZATION and it may or may not have a deleterious effect on the pregnant woman or FETUS.

Identifier: DOID:9008614
Synonyms: Cardiovascular Pregnancy Complication
Parent terms: is a cardiovascular system disease; is a Pregnancy Complications
Evidence codes: EXP inferred from experiment

Genes annotated directly (4):
- IL6 (interleukin 6): EXP from CTD PMID:10716473
- PRL (prolactin): EXP from CTD PMID:18926768
- TNF (tumor necrosis factor): EXP from CTD PMID:10716473
- FAS (Fas cell surface death receptor): EXP from CTD PMID:10716473
